GO term: mitotic sister chromatid cohesion
Species: Caenorhabditis elegans
Database: Gene Ontology annotations
Description: The cell cycle process in which the sister chromatids of a replicated chromosome are joined along the entire length of the chromosome, from their formation in S phase through metaphase during a mitotic cell cycle. This cohesion cycle is critical for high fidelity chromosome transmission.
Identifier: GO:0007064
Parent terms: is a sister chromatid cohesion
Child terms with annotated genes: establishment of mitotic sister chromatid cohesion (5); maintenance of mitotic sister chromatid cohesion (5)
Aspect: biological process
Evidence codes: IBA biological aspect of ancestor; IEA electronic annotation; IGI genetic interaction; IMP mutant phenotype; ISS sequence or structural similarity

Genes annotated directly (6):
- ctf-8 (Ctf8): involved in, IEA; ISS PMID:19846659
- dscc-1 (Sister chromatid cohesion protein DCC1): involved in, IEA
- evl-14 (Cnd1 domain-containing protein): involved in, IMP PMID:14560015; IEA; IBA
- him-1 (Structural maintenance of chromosomes protein 1): involved in, ISS PMID:12827206
- mau-2 (Maternal uncoordinated protein 2): involved in, IEA
- tim-1 (Protein timeless homolog): involved in, IGI with him-1 PMID:12827206; IMP PMID:12827206

Genes annotated directly: involved in, IBA (4):
eco-1, F40F4.7, F54E7.9, smc-3

Further genes annotated to more specific terms (5):
ify-1 scc-1 scc-2 scc-3 sep-1
